Gene list: PMC7851923-13046 2021 1857 MOESM2 ESM.xlsx-Down Cancer Vs Normal-Associated Gene Name
Species: Homo sapiens
Database: Enrichr library Rummagene signatures
Study: PMC7851923
Set type: gene sets mined from supplementary tables of open-access papers
Resource: https://rummagene.com/

Labelled down (282):
HID1, NCAPD2, EIF2AK3, ATOSA, FHIP1A, LDLRAD4, ZIC4, CKMT1B, EXD2, PDCD6IP, VPS13A, MVP, DYNC1LI2, SMARCC1, RNF186, RERG, ABHD15, CCAR2, CPT1B, TMEM98, DGCR2, MUC20, SZT2, PNPO, THAP7,
MXD1, STN1, ASIC2, FAM174B, CLCA4, LEPR, RORA, SENP5, EMSY, B3GNT8, HNF1B, ADH1A, ADAMTS9, CCDC13, KDM7A, RPH3AL, ADH4, TXLNB, FZD10, EPS15, COX11, FLVCR2, CKMT1A, DR1, SLC6A15,
SEMA6A, KCNMA1, ADH1B, ARHGAP15, TAT, TTC23, IL1RAPL1, TPM1, LBX2, CAMTA1, FOXA1, RGMB, HOXD1, EDIL3, CA7, TSC22D1, CPVL, SCOC, CNPY2, IL16, ZNF536, PDPK2P, PFN2, KBTBD11, SLC22A5,
RBMS3, DIO3, POU5F1B, AKAP1, EXOSC10, GRM3, KCNJ2, HEXA, TBC1D14, DTD2, USP49, DMAC2L, ADH5, AGAP1, KLHL6, TRIM36, MLLT6, FN3KRP, SLC25A24, MARVELD3, TOX, PAPOLA, RAD9B, TBC1D8, SMN2,
MAZ, HTR4, ATP5MG, SLC22A23, HMGN3, OR2A1, CFAP65, CROT, DGUOK, ATP5MGL, BUD13, DMXL1, PLEKHM3, UBTF, RRS1, SIN3A, LSS, SMURF1, SNCAIP, CASP12, CLCF1, HERPUD2, ITPRID2, SYT10, FMC1,
PRKAR2A, APP, HSD11B2, MUC5B, PLXDC2, ITGA9, PRKAG2, SPINT1, H3C15, MBP, H3C14, ECE1, SPTBN1, DDOST, SLC22A4, HECW2, PIK3CA, COQ9, GLTP, ARHGAP44, TRPV1, KHDRBS2, PRR5L, DOCK7, GLIS3,
ZNF280D, CCNJ, CFAP70, PEX26, CD24, BMP8A, CEP295, SPOPL, SATB2, PRKAG3, KDM8, FARP1, ALDH1L1, LYPD1, ESAM, PARG, PDPK1, KANSL1, RNF11, PLCH1, ATXN3, JMJD1C, IWS1, ATF6, CCND2,
CMIP, PAPLN, NINJ2, CTTNBP2NL, OGG1, SMIM5, CEBPA, SEMA3B, NUP214, XKR6, PCDH15, EZR, BRINP3, AHI1, SMN1, CDKN2B, H2AZ1, RERE, TNFRSF14, UBR5, TP53I13, SCD, UFD1, FLYWCH1, FMC1-LUC7L2,
ATP13A3, ARAP2, GFOD2, DCST1, FOXP1, DIP2A, MYO1E, PARP11, EPCAM, PSMD6, CP, FSTL5, CDKN2A, CNN3, TMEM220, CA2, OR2A42, BMP8B, KMT2E, TTC39A, TMEM161B, BDNF, HAS2, LHFPL3, ID2,
METTL17, PTP4A1, TAL1, TCP11L1, STEAP4, IL6R, CYP2U1, NDUFAF6, SBF2, NAV1, ADH1C, POU5F1, SNRK, LRRC52, ARIH1, KRT39, LDHB, OSBPL1A, SNX6, TAOK1, MRPL49, GFER, TXNDC12, FAM13B, TMEM44,
RAD51, PPM1F, CD164, KLRD1, DTNB, IPPK, DNMBP, SLC30A4, CLTC, NEURL1, XYLT1, TIPARP, PTPN21, MASP1, ACER3, MAMDC2, PPM1L, EYA4, MTMR3, PDE4D, PTPRK, SYNM, H3C13, PSMF1, MMP25,
ASCC3, ZFP90, DPP10, CCRL2, DAAM2, SMG6, LPP
